# Cancer cell, Breast, Triple-negative breast cancer

Organism: Homo sapiens
Source: CellMarker 2.0
Tissue: Breast
Condition: Triple-negative breast cancer

Marker genes (1):
- MKI67 (marker of proliferation Ki-67): experiment (PMID 32790115)

Cell Ontology: CL:0001064
Papers: Stromal cell diversity associated with immune evasion in human triple-negative breast cancer. The EMBO journal 2020 (PMID 32790115)
